Gene set: establishment of ommatidial planar polarity (GO:0042067)
Species: Drosophila melanogaster
Database: FlyEnrichr library GO Biological Process GeneRIF Predicted zscore
Set type: genes predicted for the term from their co-expression with genes already linked to it

Genes (112):
- 18w (18 wheeler)
- ab (abrupt)
- Act5C (Actin 5C)
- Antp (Antennapedia)
- ara (araucan)
- B-H1 (BarH1)
- B-H2 (BarH2)
- bou (boudin)
- bowl (brother of odd with entrails limited)
- br (broad)
- Btk (Bruton tyrosine kinase)
- Cad96Ca (Cadherin 96Ca)
- Cad99C (Cadherin 99C)
- CBP (sarcoplasmic calcium-binding protein)
- Cep135 (Centrosomal protein 135kDa)
- ci (cubitus interruptus)
- Cirl (Calcium-independent receptor for alpha-latrotoxin)
- crb (crumbs)
- CtBP (C-terminal Binding Protein)
- dally (division abnormally delayed)
- Delta (delta)
- Dlish (Dachs ligand with SH3s)
- Dll (Distal-less)
- dlp (dally-like)
- Doc2 (Dorsocross2)
- dpp (decapentaplegic)
- drl (derailed)
- ds (dachsous)
- E(spl)m7-HLH (Enhancer of split m7, helix-loop-helix)
- ec (echinus)
- ed (echinoid)
- Egfr (Epidermal growth factor receptor)
- emc (extra macrochaetae)
- en (engrailed)
- esn (espinas)
- exd (extradenticle)
- eyg (eyegone)
- Fas3 (Fasciclin 3)
- fj (four-jointed)
- fng (fringe)
- ft (fat)
- fw (furrowed)
- fz (frizzled)
- fz2 (frizzled 2)
- GILT1 (Gamma-interferon-inducible lysosomal thiol reductase 1)
- Gli (Gliotactin)
- grh (grainy head)
- grn (grain)
- gukh (GUK-holder)
- hbs (hibris)
- heph (hephaestus)
- hh (hedgehog)
- hid (head involution defective)
- hth (homothorax)
- ihog (interference hedgehog)
- Inx2 (Innexin 2)
- Inx3 (Innexin 3)
- jing (jing)
- kkv (krotzkopf verkehrt)
- kn (knot)
- knk (knickkopf)
- mav (maverick)
- mid (midline)
- mirr (mirror)
- mth (methuselah)
- N (Notch)
- nkd (naked cuticle)
- nmo (nemo)
- noc (no ocelli)
- Nrg (Neuroglian)
- Nrx-IV (Neurexin IV)
- numb (numb)
- ogre (optic ganglion reduced)
- pk (prickle)
- PlexB (Plexin B)
- pon (partner of numb)
- Psi (P-element somatic inhibitor)
- ptc (patched)
- Ptp10D (Protein tyrosine phosphatase 10D)
- pyd (polychaetoid)
- pzg (putzig)
- rn (rotund)
- robo2 (roundabout 2)
- rols (rolling pebbles)
- rst (roughest)
- rump (rumpelstiltskin)
- S (Star)
- salm (spalt major)
- salr (spalt-related)
- sano (serrano)
- sas (stranded at second)
- sdk (sidekick)
- Sema2b (Semaphorin 2b)
- Ser (Serrate)
- shf (shifted)
- shg (shotgun)
- sinu (sinuous)
- sn (singed)
- so (sine oculis)
- stan (starry night)
- tara (taranis)
- TBPH (TAR DNA-binding protein-43 homolog)
- tkv (thickveins)
- Toll-7 (Toll-7)
- Tollo (tollo)
- trn (tartan)
- uif (uninflatable)
- vari (varicose)
- vg (vestigial)
- vn (vein)
- wg (wingless)
- Wnt5 (Wnt oncogene analog 5)
